R-loop processing
Aspergillus nidulans FGSC A4, Gene Ontology annotations

A DNA metabolic process that results in the disassembly of R-loops. R-loops are three-stranded nucleic acid structures consisitng of an RNA:DNA heteroduplex and a looped-out non-template strand. Aberrant formation and persistence of R-loops block transcription elongation and cause DNA damage. Mechanisms that resolve R-loops are essential for genome stability.

Identifier: GO:0062176
Synonyms: R-loop disassembly
Parent terms: is a chromatin remodeling
Aspect: biological process
Evidence codes: IEA electronic annotation

Genes annotated directly (2):
- ANIA_00556 (MRX complex nuclease subunit): involved in, IEA
- ANIA_03619 (MRX complex DNA-binding subunit): involved in, IEA
